response to cold
Homo sapiens, Harmonizome dataset GO Biological Process Annotations 2015

Any process that results in a change in state or activity of a cell or an organism (in terms of movement, secretion, enzyme production, gene expression, etc.) as a result of a cold stimulus, a temperature stimulus below the optimal temperature for that organism. (Gene Ontology, GO_0009409)

Link: http://amigo.geneontology.org/amigo/term/GO:0009409
Set type: biological process

Genes (36):
- TRH (thyrotropin releasing hormone)
- GMPR (guanosine monophosphate reductase)
- ABRAXAS2 (abraxas 2, BRISC complex subunit)
- VGF (VGF nerve growth factor inducible)
- RNF34 (ring finger protein 34)
- YBX3 (Y-box binding protein 3)
- CDH8 (cadherin 8)
- FOS (Fos proto-oncogene, AP-1 transcription factor subunit)
- PCSK1N (proprotein convertase subtilisin/kexin type 1 inhibitor)
- PPARGC1A (PPARG coactivator 1 alpha)
- THRA (thyroid hormone receptor alpha)
- SOD2 (superoxide dismutase 2)
- ACOT11 (acyl-CoA thioesterase 11)
- TRPA1 (transient receptor potential cation channel subfamily A member 1)
- UCP3 (uncoupling protein 3)
- PRKAA1 (protein kinase AMP-activated catalytic subunit alpha 1)
- ADRB1 (adrenoceptor beta 1)
- PPARG (peroxisome proliferator activated receptor gamma)
- IMMT (inner membrane mitochondrial protein)
- METRNL (meteorin like, glial cell differentiation regulator)
- TRPM8 (transient receptor potential cation channel subfamily M member 8)
- ADRB2 (adrenoceptor beta 2)
- ADM (adrenomedullin)
- ADRB3 (adrenoceptor beta 3)
- SLC27A1 (solute carrier family 27 member 1)
- LPL (lipoprotein lipase)
- IL6 (interleukin 6)
- CASP8 (caspase 8)
- NFKBIA (NFKB inhibitor alpha)
- CXCL10 (C-X-C motif chemokine ligand 10)
- CIRBP (cold inducible RNA binding protein)
- RBM3 (RNA binding motif protein 3)
- FOXO1 (forkhead box O1)
- AGT (angiotensinogen)
- PLAC8 (placenta associated 8)
- P2RX3 (purinergic receptor P2X 3)
